# M2 macrophage, Intestine, Colorectal Cancer

Organism: Homo sapiens
Source: CellMarker 2.0
Tissue: Intestine
Condition: Colorectal Cancer

Marker genes (3):
- IL6 (interleukin 6): reported as IL-6; experiment (PMID 33257424)
- MRC1 (mannose receptor C-type 1): reported as CD206; experiment (PMID 34197832)
- FOLR2 (folate receptor beta): experiment (PMID 34197832)

Cell Ontology: CL:0000890
Papers: Early adaptation of colorectal cancer cells to the peritoneal cavity is associated with activation of ‘stemness’ programs and local inflammation. Clinical cancer research : an official journal of the American Association for 2020 (PMID 33257424) | Immunogenomics of Colorectal Cancer Response to Checkpoint Blockade: Analysis of the KEYNOTE 177 Trial and Validation Cohorts. Gastroenterology 2021 (PMID 34197832)
